Organism: Mus musculus
Source: Gene Ontology annotations
Aspect: biological process
Evidence codes: IBA biological aspect of ancestor; ISO sequence orthology

Genes annotated directly (2):
- Nrap (nebulin-related anchoring protein): involved in, IBA
- Nebl (nebulette): involved in, ISO

GO term: cardiac muscle thin filament assembly
The aggregation, arrangement and bonding together of proteins to form the actin-based thin filaments of myofibrils in cardiac muscle.
Identifier: GO:0071691
Parent terms: is a actin filament organization; part of cardiac myofibril assembly
